Organism: Saccharomyces cerevisiae S288C
Source: Saccharomyces Genome Database phenotype annotations

Genes whose perturbation gives this phenotype (9):
- BTN2 (Btn2p): null, classical genetics, decreases the formation of intranuclear quality control (INQ) foci containing Rpd3p during replicati PMID:38615096; reduction of function, classical genetics, reduced formation of intranuclear quality control (INQ) foci containing Rpd3p during replication str PMID:38615096; unspecified, classical genetics, increased nuclear sequestration of intranuclear quality control (INQ) substrates including Rpd3p, Ho PMID:38615096; 3 more
- DUN1 (serine/threonine protein kinase DUN1): null, classical genetics, Dun1p kinase activity is required for the nuclear-to-cytoplasmic redistribution of Rnr2p in response PMID:26970775; null, classical genetics, Dun1p kinase activity is required for the nuclear-to-cytoplasmic redistribution of Rnr4p in response PMID:26970775; null, classical genetics, redistribution of Rnr2p from the nucleus to the cytoplasm is defective after MMS-induced genotoxic s PMID:26970775; 5 more
- HSP104 (chaperone ATPase HSP104): null, classical genetics, decreased nuclear formation of intranuclear quality control (INQ) foci containing Rpd3p during repli PMID:38615096
- HSP42 (heat shock protein HSP42): null, classical genetics, decreases the formation of both intranuclear quality control (INQ) foci and cytoplasmic inclusions t PMID:38615096
- MEC1 (protein kinase MEC1): null, classical genetics, increase in the asymmetric localization of Kar9 to the daughter-bound (old) spindle pole body that i PMID:37918324; null, classical genetics, increased formation of intranuclear quality control (INQ) foci containing Rpd3p during replication s PMID:38615096
- MMS21 (SUMO ligase MMS21): conditional, classical genetics, permissive temperature, decreased formation of intranuclear quality control (INQ) foci containing Rpd3p during replication s PMID:38615096
- SMT3 (SUMO family protein SMT3): dominant negative, classical genetics, increased formation of intranuclear quality control (INQ) foci containing Rpd3p during replication s PMID:38615096
- TEL1 (DNA-binding protein kinase TEL1): null, classical genetics, increased formation of intranuclear quality control (INQ) foci containing Rpd3p during replication s PMID:38615096
- UBC9 (E2 SUMO-conjugating protein UBC9): conditional, classical genetics, semi-permissive temperature (30°C), decreased formation of intranuclear quality control (INQ) foci containing Rpd3p during replication s PMID:38615096

Phenotype: protein/peptide distribution: abnormal (methyl methanesulfonate)
Parent terms: is a protein/peptide distribution: abnormal
